# sodium,bicarbonate:chloride antiporter activity

Organism: Mus musculus
Source: Gene Ontology annotations
Aspect: molecular function
Evidence codes: IBA biological aspect of ancestor; IDA direct assay; IEA electronic annotation; ISO sequence orthology

Enables the transfer of a solute or solutes from one side of a membrane to the other according to the reaction chloride(in) + 2 hydrogencarbonate(out) + Na+(out) = chloride(out) + 2 hydrogencarbonate(in) + Na+(in).

Genes annotated directly (3):
- Slc4a9 (solute carrier family 4, sodium bicarbonate cotransporter, member 9): enables, IDA PMID:27114614; IDA PMID:34585968
- Slc4a8 (solute carrier family 4 (anion exchanger), member 8): enables, IDA PMID:20389022; IBA; ISO; IEA
- Slc4a10 (solute carrier family 4, sodium bicarbonate cotransporter-like, member 10): enables, IDA PMID:10993873; IDA PMID:20566632; IBA; ISO; 1 more

Identifier: GO:0140892
Synonyms: sodium,hydrogencarbonate:chloride antiporter activity; sodium-dependent chloride/bicarbonate exchanger activity
Parent terms: is a sodium ion transmembrane transporter activity; is a metal cation:monoatomic cation antiporter activity; is a chloride:bicarbonate antiporter activity
